Organism: Homo sapiens
Source: miEAA, miRWalk GO mature

microRNAs (24):
- hsa-let-7a-5p
- hsa-miR-1-3p
- hsa-miR-100-5p
- hsa-miR-1226-3p
- hsa-miR-124-3p
- hsa-miR-125b-5p
- hsa-miR-16-5p
- hsa-miR-186-5p
- hsa-miR-18a-3p
- hsa-miR-18a-5p
- hsa-miR-193b-3p
- hsa-miR-21-5p
- hsa-miR-210-3p
- hsa-miR-221-3p
- hsa-miR-26b-5p
- hsa-miR-30b-5p
- hsa-miR-335-5p
- hsa-miR-34a-5p
- hsa-miR-423-3p
- hsa-miR-484
- hsa-miR-590-3p
- hsa-miR-615-3p
- hsa-miR-92a-3p
- hsa-miR-940

microRNA set: GO0016597 amino acid binding
